# negative regulation of synaptic transmission, glutamatergic

Organism: Xenopus tropicalis
Source: Gene Ontology annotations
Aspect: biological process
Evidence codes: IBA biological aspect of ancestor

Any process that stops, prevents, or reduces the frequency, rate or extent of glutamatergic synaptic transmission, the process of communication from a neuron to another neuron across a synapse using the neurotransmitter glutamate.

Genes annotated directly (2):
- drd2 (dopamine receptor D2): involved in, IBA
- drd4 (dopamine receptor D4): involved in, IBA

Identifier: GO:0051967
Synonyms: down regulation of synaptic transmission, glutamatergic; down-regulation of synaptic transmission, glutamatergic; downregulation of synaptic transmission, glutamatergic
Parent terms: is a negative regulation of synaptic transmission; is a regulation of synaptic transmission, glutamatergic
Regulates: negatively regulates synaptic transmission, glutamatergic
